# Ehlers-Danlos syndrome musculocontractural type 2

Organism: Rattus norvegicus
Source: Rat Genome Database disease ontology annotations
Evidence codes: ISO sequence orthology

An Ehlers-Danlos syndrome that is characterized by progressive multisystem fragility-related manifestations, including joint dislocations and deformities; skin hyperextensibility, bruisability, and fragility, with recurrent large subcutaneous hematomas; cardiac valvular, respiratory, gastrointestinal, and ophthalmologic complications; and myopathy, featuring muscle hypoplasia, muscle weakness, and an abnormal muscle fiber pattern in histology in adulthood, resulting in gross motor developmental delay and that has material basis in homozygous mutation in the DSE gene on chromosome 6q22.

Genes annotated directly (1):
- Dse (dermatan sulfate epimerase): ISO from OMIM; ISO from ClinVar PMID:16199547

Identifier: DOID:0080737
Synonyms: DSE-RELATED CONDITION; EDSMC2
Parent terms: is a autosomal recessive disease; is a arthrogryposis multiplex congenita; is a clubfoot; is a Ehlers-Danlos syndrome; is a Adducted Thumbs Syndrome
